Gene set: intermediate stratum of PalSe
Species: Mus musculus (genes given as human orthologs)
Database: Harmonizome dataset Allen Brain Atlas Adult Mouse Brain Tissue Gene Expression Profiles
Set type: tissue
Association: gene-tissue associations by differential expression of gene across tissues
Measurement: gene expression by in situ hybridization

High expression (469):
CLTRN SCGB3A2 MRPS11 MSRB3 CPB1 C1QTNF3 ABCC6 GLT6D1 PGLS CRHR2 PTCHD3 TRPC4 GNRH1 EDN1 SCN3A ANGPTL7 LEO1 WDCP KLHL21 HTR1A GBX1 SHOC1 LPAR5 PLB1 XPR1
CACNA2D2 SSPN CGA CARF NGFR TWF1 MZF1 DTL SLC22A2 UBALD1 OR51I2 ZNF394 CDC20 SMURF2 SAXO4 GRK5 DLL4 UGT2B17 APOLD1 IDH2 RIPOR2 TMC7 C11orf91 RNF20 PILRA
SYT4 PALMD CCL5 EPHX2 TUT4 DIO1 TTC23L ABHD15 KLRG1 U2SURP PLCE1 AADACL4 RAB4B TCF3 CCNA2 NXPH2 RERG ODF1 SLC12A1 DRC9 CSN3 LGSN RRM2 AICDA CSRNP3
CLIC4 GAD1 YTHDC1 SLC32A1 TIFA TMED7 INSRR ELFN1 CCND2 CLEC5A FAIM GLP1R ZDHHC7 MALSU1 KRT7 E2F5 PLA2G4F PLD5 H3C15 KISS1R GABRG3 MID2 LZTS1 DDX50 C1orf50
JAK1 CFAP126 SPAG11B GUF1 TRHDE HACD4 C17orf75 SEM1 UNC79 TXNDC17 ZFYVE26 POLK AGRP SACK1B ECEL1 OR5I1 AP5Z1 SRSF11 RECQL4 RAB3B TSPAN4 SLC10A2 SLF1 PUS3 FGFBP1
ORMDL2 MAP3K1 TARBP2 ODAD2 TP53 CHST3 CDKL3 RXFP3 PTPN11 GTF2H3 SOCS3 AQP8 UPB1 C5 CFAP20DC RALYL NUP205 CEMIP2 MAGOHB SNTG1 ZDHHC11 HOXA6 KCNJ2 MYO5B DALRD3
DYNLT5 PTPRS ANO1 MAN1A1 RGS2 NTRK1 ZDBF2 ANKRD17 DNAH10 KHDRBS1 SBF2 GART RNPEP MTF2 STK26 TNFSF13 CSN2 C11orf96 NFRKB LMNB1 PSMA8 CASP6 LAMA3 DNAH12 PRC1
TMEM131L SLC44A2 PHC3 ASPM PEX7 TEKT3 C12orf60 EIF2A PKHD1L1 DOCK5 FGD5 UNC45B PCNA AVPR1A CBR4 ZFP64 C6orf15 CYSLTR2 CSMD3 RARRES2 TATDN3 STRA13 IGSF5 LOC100505767 GPRASP3
ARHGEF28 ALCAM SRSF1 MARS2 LHX6 NKAPD1 LANCL3 RNASEL GAD2 PYY TMED1 RGS20 NRP2 ICA1L MAK ITGA5 GPATCH2 TTC12 USP37 DOCK10 TAB1 ZNF280C SOX2 CEBPA GRK1
CSNK1G1 TPO GFRA1 SCN5A PGAP1 DSCAM GDPD2 SMC2 RIC8B POSTN DCHS1 BRDT SPG21 GPRC5A PCNX3 TAS2R42 CDH26 AK7 GPR6 MYO1A PIK3C2A FUT7 UHRF2 TNFSF15 WDR33
ANO2 MUSK CHST6 CCDC177 SYT14 PPARA SLC17A9 POLL CDH8 CASD1 MON1B ACE2 SLC43A3 AXDND1 GPRIN3 TMPO PCDHA13 CHMP1B COL11A2 PRPF40B ADAMTS8 ECM2 PCDHAC1 ZFR2 SEC61A2
ARMCX5 TPRKB NIPSNAP2 PNRC2 MDGA2 RAB44 TACR1 STARD5 CHKA SH3TC2 TIMD4 ENTPD8 NXPH1 PDE9A ACO1 ASCL1 C19orf18 CCDC187 OR51D1 PDGFRA SP8 CAPN7 DIAPH1 SRSF7 MEST
CHST10 SMIM5 LRAT ZSCAN20 DYDC2 EZR RAPGEF3 NCAPG2 C11orf65 FGFRL1 CTDP1 ERICH1 FUBP1 COTL1 NR2F2 PHKA1 MCHR1 NAB1 PTPRH HACL1 HEATR1 TJAP1 LYPD4 PTPDC1 DNALI1
COL9A3 ETFBKMT MYT1L SGCD VSIG2 STRN MKRN2OS FGF6 PGLYRP3 CFTR C4orf33 LIPF PDLIM5 XPO1 GNB4 COL6A1 RPTN RASD2 AMDHD1 KCTD20 AKNAD1 TEX10 SLC8A1 GRIP1 DYNLRB2
MTHFD2L TTC21A ARHGAP28 ACP7 P3H3 POLD1 ERI1 NAT8 SPATA18 REV3L ZBED5 CLDN19 C1QA TIAL1 CD79B PIANP DUSP2 RUNX2 AGBL3 ZDHHC17 CFAP44 PABPN1 BUB1B PROM1 TNRC6B
GOT1L1 KIAA0753 GPR88 OR4C45 GNPNAT1 SHOC2 MMS22L SNX33 EEIG1 PPARGC1A RAB33B HHAT GPR3 GADD45G WHRN COL23A1 CRYBG3 ADORA2A PDE10A GALNT2 BAHCC1 PPP1R16A DGKG REG4 SOX4
PPP1R14C KLHL38 RHBG ASB7 PPP6C ATAD3A RARB LRATD1 MROH6 GNAL SYTL5 TOMM70 ALG6 FAM50A ASTL ABCA9 MAGEL2 TIA1 RPP30 LRRC36 PAXX CXADR SLITRK4 AK2 MSLN
DRC11 TAAR9 VEZF1 TRPC7 SP4 SLC35F1 PNMA3 FBXL13 CTPS1 CDC42EP3 TCEANC DCX RPS6KA4 TPX2 TIPE1 RHPN1 ADCY5 FNDC9 SERPINA9 PDGFC ITGAM CPNE8 KBTBD11 SOX11 SNX29
SGMS1 NAAA DLL1 LRRC55 KDM5A PCDH8 KCNK15 MARCHF7 SLC35F4 PIWIL2 EED FOXM1 LRRK2 ESYT3 CAPN6 LCA5 ETNPPL LY6H AP1M2

Low expression (476):
MAD2L1, PKLR, MRPS24, COQ10A, PRRG1, ACBD7, FBXO40, CST9L, LRRN4CL, GDF2, PARP16, NPNT, SI, HOXD12, OIP5, PIGG, MRPL52, ICAM4, C2orf76, FOXRED2, TRAPPC1, TSPAN12, FGF4, TAGLN2, WASHC5,
IRAK4, RPGRIP1L, SLC60A2, FGF5, TXNL4B, BCHE, GNPDA1, TMEM45A, EXTL3, SLFN12L, CCDC8, C2orf68, PRMT7, TTBK1, SMYD4, ZNF354C, IDI1, CRLF1, SLC41A2, STAP2, PCK1, TAS1R2, CD70, NAA20, G6PC2,
DDX56, VSIG1, ROR1, TIGD5, ZSCAN30, CD36, GLE1, RXFP4, FBXO43, MRPL53, HPS6, MREG, FAAP24, BFAR, FNTB, FITM2, CSRP3, ACSS3, TFDP2, FDXACB1, MOB1B, FZD9, RTN2, CKMT2, NUFIP2,
USP18, LYSMD2, LRRC61, HSPB6, MCC, TRIML1, GNAT1, TERB2, PIEZO2, CD40, TAS2R39, NKAP, OOSP2, FNIP2, ADAMTSL4, FBXL9P, CDK2AP1, MROH9, ZNF18, MKNK2, ROMO1, SNPH, ALOX5, TRIM38, RBFA,
MRPS25, YEATS4, HMGCLL1, UBA3, BLZF1, SLC10A6, EPG5, FILIP1L, STK35, TMIGD1, AP4B1, STIL, KRT4, BMP5, DHPS, CCNE1, PCBD1, MRPS18C, PRSS33, METRNL, UMOD, SCEL, ARSA, CHCHD5, DRAM2,
TECRL, PRPF8, C8orf33, FBXO16, OR13D1, PARP14, SALL2, TTC24, TIMM17B, GPR183, ARRDC2, SMCR8, INHBB, LCAT, CASP16P, MRGPRX1, MLEC, STAG1, ABCB6, SPAM1, MYADML2, CCDC110, SLC38A12, DENND1C, CTSW,
CRIPT, MUC20, MRGPRF, VNN1, SIGLEC9, CIP2A, RABL3, TMEM221, LYRM1, CHMP2B, CCR7, CASP14, REN, TRMT1L, PDGFA, SKAP2, HPS3, PLAA, OTC, FOXI2, DSN1, SNX4, PDZK1, HLCS, S1PR4,
CMTM3, ARMC7, DCPS, ABHD16B, GLS2, PRDM5, CFAP119, HOXD3, SDSL, TPP1, PDPN, CLDND2, JAGN1, MAP4K1, LYPLA2, SRP54, VPS18, AFF1, CPN2, MCTS1, FIBIN, CLEC12B, WDR27, MBTD1, PRSS38,
C8B, KRT27, SCNN1B, MINPP1, TMEM60, TIMM10B, TCF23, PSMD11, NANOG, NOX3, CSRNP1, TXNDC15, FAM78A, PRRG2, CYB561A3, TMEM139, ABCA12, IFI35, PSMB9, TMEM45B, GGT6, FSD2, CARMIL2, ATG7, TTF2,
SAMD15, MED22, LRRC75B, IKZF5, B9D2, MRPL11, TRMT10A, NOBOX, EPPIN-WFDC6, DHDH, POMT1, GATAD2A, CELA2A, TMEM154, PLEKHO2, TLX3, DTX2, IGFBP6, COLGALT2, MICB, CEP72, MS4A5, GHSR, CDA, CXCR2,
SIRT5, PRSS12, DPY19L2, OTOP2, CLN8, AOAH, APOC4, HS3ST1, NDUFAF3, CD177, TM4SF4, MZT1, DNAJC25, BFSP1, NUP62, KLHL42, MRPS34, GNG3, PDE6B, NIFK, DTNA, PSMD7, MGST3, YPEL5, CHCHD6,
DAPK3, FETUB, ITPKC, KATNIP, SNF8, UNC13D, RGS19, MYO5A, MTCH2, CCDC22, PTGIR, TMEM150B, ADIPOR1, GALK2, PSD4, SLC16A12, CDK20, AIRE, ZNF326, HOXC13, IL1R2, PSMB3, FAM199X, NDUFA8, XKR7,
YOD1, KIF26B, CHCT1, RS1, MRPL18, MIEF1, CRACR2B, TDRD9, CSAD, HOXC10, OPA3, ZNF24, RAP1GAP2, SAMM50, RWDD3, MINDY1, LRCH4, KANSL1L, SLC9A4, PGBD1, SNAP91, DCAF5, EPHX3, MON1A, WASHC4,
BCL7B, KCTD14, BPIFB1, GORAB, ARHGEF37, GPR143, CTRB2, WDR44, RPS6KA6, GGCT, SCX, LIPT2, ERCC6L2, RPL27, TNFSF13B, SLC28A2, DOCK9, PBX1, PEX10, EDF1, SEC23A, GDPGP1, C2orf80, POC5, NDUFB3,
ZCWPW2, KANK2, TNNT2, BMPR1B, BCL2L13, ZCCHC2, INPP5D, GINS4, MGARP, SH3BGRL2, ANKS6, IL2RG, LRRC8B, NDUFAF2, TAT, ATM, NOP53, AZIN2, POLR2G, WNT9A, STAB2, YWHAH, C17orf67, FCGBP, ZFHX4,
KRT34, PXMP4, STOML2, PAPOLB, TCFL5, LRRIQ3, TMEM217, JMJD4, C1R, DCAF6, ARHGAP44, CD2, CCDC93, CNTF, RNF130, CCDC102A, FOXO4, MYB, ASIC5, ZC3HAV1, IRGM, ARHGAP24, HERPUD2, MBD1, RNASE1,
LRRC32, MCM9, EIF2AK1, TMEM87A, MAPKAPK3, ASB13, BBLN, MRM1, SASH3, TCHHL1, EMILIN2, ASPG, MUCL3, TASL, RRN3, SMIM23, RBAK, RMC1, CDH1, ITIH4, OBSCN, SYT15, FUT2, ADPGK, COXFA4L3,
HMOX2, TMEM231, LARP6, HABP2, VWDE, SORD, OR10C1, RTBDN, POU4F1, AGXT2, PLCZ1, CASS4, IFNB1, NDUFB2, GIMAP6, CA5B, DHX38, RIGI, VGLL4, TMEM230, TRNAU1AP, NOAZFP, TMPRSS5, GPS2, ZNF106,
RNF112, REEP6, BMP8A, TMEM62, ZFYVE19, KRT80, PTK6, PFKFB1, CNOT4, TRIM14, FBXO2, ARHGDIG, RHBDF2, GTPBP3, KCTD5, PPP2R3C, TBP, ANKIB1, MTUS2, CCDC182, HDHD3, TRIM68, PRXL2C, PLA2G2E, TTC4,
SLC25A22
